Noonan syndrome 4
Xenopus laevis, Alliance of Genome Resources disease annotations

A Noonan syndrome that has material basis in heterozygous mutation in the SOS1 gene on chromosome 2p22.

Identifier: DOID:0060582
Synonyms: NS4
Parent terms: is a autosomal dominant disease; is a Noonan syndrome
Evidence codes: IEA electronic annotation

Associated genes (2):
- sos1.L (SOS Ras/Rac guanine nucleotide exchange factor 1 L homeolog): implicated via orthology, IEA based on SOS1 (Hsa)
- sos1.S (SOS Ras/Rac guanine nucleotide exchange factor 1 S homeolog): implicated via orthology, IEA based on SOS1 (Hsa)
